GO term: nuclear cell cycle DNA replication initiation
Species: Schizosaccharomyces pombe
Database: Gene Ontology annotations
Description: Any DNA replication initiation that is involved in nuclear cell cycle DNA replication.
Identifier: GO:1902315
Synonyms: DNA replication initiation involved in nuclear cell cycle DNA replication
Parent terms: is a cell cycle DNA replication initiation; part of nuclear DNA replication
Child terms with annotated genes: MCM complex loading (1); mitotic DNA replication initiation (17)
Aspect: biological process
Evidence codes: IDA direct assay; IMP mutant phenotype

Genes annotated directly (2):
- pol1 (DNA-directed DNA polymerase alpha catalytic subunit POL1): involved in, IDA PMID:14766746
- cdc23 (MCM-associated protein Mcm10): involved in, IMP PMID:14766746

Further genes annotated to more specific terms (16):
- dpb3 (DNA polymerase epsilon Dpb3)
- mcm4 (MCM DNA helicase complex subunit Mcm4)
- mcm5 (MCM DNA helicase complex subunit Mcm5)
- spb70 (DNA-directed DNA polymerase alpha subunit Spb70)
- mcm2 (MCM DNA helicase complex subunit Mcm2)
- orc5 (origin recognition complex subunit Orc5)
- mrc1 (claspin)
- cdc20 (DNA polymerase epsilon catalytic subunit Cdc20)
- mcm7 (DNA replication licensing factor Mcm7)
- mcm3 (MCM DNA helicase complex subunit Mcm3)
- cdc18 (MCM loader)
- mcm6 (MCM DNA helicase complex subunit Mcm6)
- sld3 (DNA replication pre-initiation complex subunit Sld3)
- cdt1 (DNA replication licensing factor Cdt1)
- psf1 (GINS complex subunit Psf1)
- drc1 (DNA replication preinitiation complex assembly protein)
